Gene set: hypertensive retinopathy
Species: Homo sapiens
Database: Harmonizome dataset DISEASES Text-mining Gene-Disease Association Evidence Scores
Set type: disease
Association: gene-disease associations from automated text-mining of biomedical literature
Measurement: association by text-mining

Genes (23):
PSMD9, ALB, REN, MBD1, RING1, WDR20, SELENBP1, NTS, ACE, WDFY2, HSD11B2, F2R, CYP11B2, DNTT, AGTR1, FLNA, LEPR, ADAMTS13, LEP, VEGFA, XIAP, APOH, KDR
